# LHX4 (LIM homeobox 4)

Organism: Homo sapiens
Source: ChEA3 tissue library, endocrine glands
Content: genes co-expressed with the factor in samples of this tissue

Co-expressed genes (300):
SLC23A1, RP11-456P18.2, ATP6V1C1, UBR5, TRHR, WASHC5, RPL12P24, NUTM2E, TAF2, AP5Z1, CEP162, OR2L13, OGFOD1P1, WDR26, POU2F1, POU4F3, C8orf88, ASH1L, REC114, VPS41, WASHC2C, APOBEC4, TNKS2, TSC1, POU5F1P4,
RB1CC1, LZTFL1, RP11-18B3.3, GTF2H1, LATS2, TEX10, ADAM11, NPM1P26, CCDC17, RP11-417N10.3, RP11-365D23.2, OR2L2, TET3, WASHC2A, SLC12A6, HNRNPC, AFF4, MAP3K19, ZFYVE26, TCF24, TAF5, POU1F1, CLK3P2, DCDC2C, PPRC1,
IQCJ, RC3H2, CHRM4, CHM, RP11-430G17.1, SLC25A44, PSMA2P1, FREY1, RP1-232L22__A.1, KIDINS220, FBXO28, SNX8, GHC-602D8.2, UAP1L1, MICU1, KLRC3, PRDX3P3, PDC, DDX6, CICP16, RP11-46A10.8, ST13P21, ATP6V0D1, ATP6V1H, TAS2R10,
RP11-361M10.3, DIAPH3, NEMP1, FOXD4L6, ZNF207, UBR4, RP11-1281K21.1, BTF3P6, RP11-45M22.4, CLCA3P, KRT18P4, LGALS8, PIP5K1A, TRPM7, QSOX2, OSTM1, KYAT1, ATP8A2P2, NOC3L, UBXN7, PEA15, DIP2B, ATG14, ZBTB40, LAMP1,
RP1-102G20.2, AP004290.1, CALHM4, ZNF79, DLX2, RAB5CP2, AC006539.3, RNF185, TEX13D, RBM19, SBNO1, RP1-186E20.1, FBXW7, ASS1P12, KISS1, OVGP1, IGF2R, TAS2R9, PRPS1P2, ZNF317, HMGB1P7, TET2, KHDC4, TPTE2, ZNF292,
RP11-767N6.2, RP11-1006G14.5, ATF4, GLMP, MRPS31P2, OGA, RP11-392O18.2, OR10V2P, MARK2P17, CCDC169-SOHLH2, XRN1, RP11-46A10.6, FOXD3, IMMP1LP3, UTP20, TNFRSF10D, GALR2, CLDN24, KRT8P29, MXD1, ARL8B, IPO9, RP11-14I17.1, NPTN, FLCN,
ASXL2, AC007279.2, HEXB, SLFN12, RLF, TMEM74, PLD6, AC079112.1, TP53INP1, AC006355.3, RP11-248C1.4, SAMD8, SIGLEC18P, SFPQ, RP5-1065J22.4, SLC25A6P5, MYSM1, KDM5C, TEAD1, MAP7D2, SON, AP001331.1, HRH1, CCDC83, MTCO1P4,
MRPS15P1, ZNF300, PUM1, SNAPC1, NHLH1, RASAL2, LINGO3, WDR49, UHMK1, TMBIM6, RC3H1, LY96, GPR79P, RP11-686D22.7, RAB3GAP2, SACK1G, GBF1, RIMOC1, MARK2P6, ZNF654, RNF114, CLDN19, MED13, DPPA2P2, UTP23,
CIAO2AP2, HELZ, ADNP2, SEC61A2, DNA2, AC004945.1, GLA, AKAP17BP, RP11-463D19.2, C5orf34, RP3-521E19.3, GPBP1L1, RP11-723O4.3, PPP1R2P6, KDM6A, RP11-144O23.8, RP3-391O22.3, SAP18P3, RP11-697E2.7, RP11-393I2.2, DVL2, KLHL24, GOLT1A, GBA1, RP11-205A8.3,
GEM, TMEM192, GAPVD1, PHF20L1, NFAT5, SNX16, MARK3P3, ASCC3, HSPE1P22, ATP6V0E1, TAS2R5, TMEM95, MTND1P5, KDM5B, RP11-727F15.14, OR5AU1, RRP8, CTD-2410N18.5, LRPPRC, PPT1, SLC10A5P1, SNX32, RIT1, ASAP1, RP3-522J7.5,
HECTD2, RP4-764D2.1, GATAD2B, SLC3A2, AP004289.1, AMH, SPATA25, ARL5B, FAM53C, CHD2, PREPL, MEP1B, CYP2T3P, KPNA4, CCNT2, ZNF782, EPHA6, ZNF322P1, TLK2, PPP1R15A, RP11-564C24.1, SRP72P2, HEATR1, RP11-737O24.3, SLC43A1,
NUP58, TFAP2E, RP11-640N20.6, SEC23IP, SDAD1P1, ADAM20, AP000350.6, WASHC4, CREBRF, AGFG1, RP11-309L24.4, BRAP, FUT5, USP32, IQUB, M6PR, INTS2, TMEM38B, UBN1, SLC7A5P1, RPL7AP65, NEU1, KIF24, NUDT17, RP11-686D22.3
